FRK (fyn related Src family tyrosine kinase)
Homo sapiens, KEA3, STRING.bind library

Content: physical partners from STRING

Interacting proteins (130):
- FLT1 (fms related receptor tyrosine kinase 1)
- PTPRQ (protein tyrosine phosphatase receptor type Q)
- PTPN11 (protein tyrosine phosphatase non-receptor type 11)
- CBLB (Cbl proto-oncogene B)
- PTPRE (protein tyrosine phosphatase receptor type E)
- YWHAQ (tyrosine 3-monooxygenase/tryptophan 5-monooxygenase activation protein theta)
- RRAS2 (RAS related 2)
- ERBB2 (erb-b2 receptor tyrosine kinase 2)
- PTEN (phosphatase and tensin homolog)
- CRKL (CRK like proto-oncogene, adaptor protein)
- ARAF (A-Raf proto-oncogene, serine/threonine kinase)
- DIAPH1 (diaphanous related formin 1)
- LRIT3 (leucine rich repeat, Ig-like and transmembrane domains 3)
- GRAP (GRB2 related adaptor protein)
- GRB2 (growth factor receptor bound protein 2)
- BDNF (brain derived neurotrophic factor)
- PTK2 (protein tyrosine kinase 2)
- MAPK1 (mitogen-activated protein kinase 1)
- PTK2B (protein tyrosine kinase 2 beta)
- DLG5 (discs large MAGUK scaffold protein 5)
- TJP2 (tight junction protein 2)
- KDR (kinase insert domain receptor)
- A1BG-AS1 (A1BG antisense RNA 1)
- SHC2 (SHC adaptor protein 2)
- EFNB3 (ephrin B3)
- DCC (DCC netrin 1 receptor)
- VAV3 (vav guanine nucleotide exchange factor 3)
- PAK2 (p21 (RAC1) activated kinase 2)
- CD4 (CD4 molecule)
- TRAP1 (TNF receptor associated protein 1)
- HSP90AA1 (heat shock protein 90 alpha family class A member 1)
- PPP2CB (protein phosphatase 2 catalytic subunit beta)
- RHOD (ras homolog family member D)
- MAGI3 (membrane associated guanylate kinase, WW and PDZ domain containing 3)
- WAS (WASP actin nucleation promoting factor)
- ERBB4 (erb-b2 receptor tyrosine kinase 4)
- GRAPL (GRB2 related adaptor protein like)
- YWHAE (tyrosine 3-monooxygenase/tryptophan 5-monooxygenase activation protein epsilon)
- FER (FER tyrosine kinase)
- TGFB1I1 (transforming growth factor beta 1 induced transcript 1)
- HRAS (HRas proto-oncogene, GTPase)
- NRAS (NRAS proto-oncogene, GTPase)
- PLCG2 (phospholipase C gamma 2)
- RAP1A (RAP1A, member of RAS oncogene family)
- PPP2CA (protein phosphatase 2 catalytic subunit alpha)
- NEDD9 (neural precursor cell expressed, developmentally down-regulated 9)
- HSP90AB1 (heat shock protein 90 alpha family class B member 1)
- RAC1 (Rac family small GTPase 1)
- CBLC (Cbl proto-oncogene C)
- GRID2IP (Grid2 interacting protein)
- FGFR1 (fibroblast growth factor receptor 1)
- NCK1 (NCK adaptor protein 1)
- FES (FES proto-oncogene, tyrosine kinase)
- ESR1 (estrogen receptor 1)
- LCP2 (lymphocyte cytosolic protein 2)
- BRAF (B-Raf proto-oncogene, serine/threonine kinase)
- GRAP2 (GRB2 related adaptor protein 2)
- NEO1 (neogenin 1)
- IGDCC3 (immunoglobulin superfamily DCC subclass member 3)
- PTPN12 (protein tyrosine phosphatase non-receptor type 12)
- NGEF (neuronal guanine nucleotide exchange factor)
- PLCG1 (phospholipase C gamma 1)
- FGFR2 (fibroblast growth factor receptor 2)
- EFNB1 (ephrin B1)
- SOS1 (SOS Ras/Rac guanine nucleotide exchange factor 1)
- SHC4 (SHC adaptor protein 4)
- SHC1 (SHC adaptor protein 1)
- PTPRF (protein tyrosine phosphatase receptor type F)
- KRAS (KRas proto-oncogene, GTPase)
- PDZD2 (PDZ domain containing 2)
- SGK3 (serum/glucocorticoid regulated kinase family member 3)
- DIAPH2 (diaphanous related formin 2)
- LNX1 (ligand of numb-protein X 1)
- MAPK3 (mitogen-activated protein kinase 3)
- INPPL1 (inositol polyphosphate phosphatase like 1)
- VAV2 (vav guanine nucleotide exchange factor 2)
- CASK (calcium/calmodulin dependent serine protein kinase)
- YWHAZ (tyrosine 3-monooxygenase/tryptophan 5-monooxygenase activation protein zeta)
- BCAR1 (BCAR1 scaffold protein, Cas family member)
- YWHAG (tyrosine 3-monooxygenase/tryptophan 5-monooxygenase activation protein gamma)
- PXN (paxillin)
- MATK (megakaryocyte-associated tyrosine kinase)
- PAK1 (p21 (RAC1) activated kinase 1)
- PAK3 (p21 (RAC1) activated kinase 3)
- SHC3 (SHC adaptor protein 3)
- ERBB3 (erb-b2 receptor tyrosine kinase 3)
- CRK (CRK proto-oncogene, adaptor protein)
- GJA1 (gap junction protein alpha 1)
- NTF3 (neurotrophin 3)
- STAT5A (signal transducer and activator of transcription 5A)
- WASL (WASP like actin nucleation promoting factor)
- MAP2K2 (mitogen-activated protein kinase kinase 2)
- GRIN1 (glutamate ionotropic receptor NMDA type subunit 1)
- STAT5B (signal transducer and activator of transcription 5B)
- SOS2 (SOS Ras/Rho guanine nucleotide exchange factor 2)
- RAC3 (Rac family small GTPase 3)
- RAF1 (Raf-1 proto-oncogene, serine/threonine kinase)
- KIRREL3 (kirre like nephrin family adhesion molecule 3)
- PTPRS (protein tyrosine phosphatase receptor type S)
- KIRREL1 (kirre like nephrin family adhesion molecule 1)
- EFNB2 (ephrin B2)
- DIAPH3 (diaphanous related formin 3)
- VAV1 (vav guanine nucleotide exchange factor 1)
- RHOF (ras homolog family member F, filopodia associated)
- VCL (vinculin)
- FLT4 (fms related receptor tyrosine kinase 4)
- CDC42 (cell division cycle 42)
- RAP1B (RAP1B, member of RAS oncogene family)
- FGFR4 (fibroblast growth factor receptor 4)
- YWHAB (tyrosine 3-monooxygenase/tryptophan 5-monooxygenase activation protein beta)
- RAC2 (Rac family small GTPase 2)
- MAP2K5 (mitogen-activated protein kinase kinase 5)
- PTPRD (protein tyrosine phosphatase receptor type D)
- EGFR (epidermal growth factor receptor)
- FGFR3 (fibroblast growth factor receptor 3)
- BIRC6 (baculoviral IAP repeat containing 6)
- PTPRA (protein tyrosine phosphatase receptor type A)
- RET (ret proto-oncogene)
- CSK (C-terminal Src kinase)
- CBL (Cbl proto-oncogene)
- MAP2K1 (mitogen-activated protein kinase kinase 1)
- YWHAH (tyrosine 3-monooxygenase/tryptophan 5-monooxygenase activation protein eta)
- PATJ (PATJ crumbs cell polarity complex component)
- NTF4 (neurotrophin 4)
- LRIT1 (leucine rich repeat, Ig-like and transmembrane domains 1)
- SH2D1A (SH2 domain containing 1A)
- GAB4 (GRB2 associated binding protein family member 4)
- NCK2 (NCK adaptor protein 2)
- FN1 (fibronectin 1)
- TJP1 (tight junction protein 1)
